PMC3712008 F2
Homo sapiens, Enrichr library PFOCR Pathways 2023

Study: PMC3712008
Set type: genes read from a pathway figure of a published paper
Resource: https://pfocr.wikipathways.org/

Genes (9):
- MED23 (mediator complex subunit 23)
- DMD (dystrophin)
- GRIK2 (glutamate ionotropic receptor kainate type subunit 2)
- NCOR1 (nuclear receptor corepressor 1)
- CBLB (Cbl proto-oncogene B)
- ATRX (ATRX chromatin remodeler)
- ACTN2 (actinin alpha 2)
- LAMA2 (laminin subunit alpha 2)
- PTEN (phosphatase and tensin homolog)
